microRNA set: Chemical carcinogenesis - receptor activation
Species: Mus musculus
Database: miEAA, KEGG mature

microRNAs (285):
mmu-miR-129-2-3p, mmu-miR-666-3p, mmu-miR-29c-3p, mmu-miR-467f, mmu-miR-7a-2-3p, mmu-miR-466d-3p, mmu-miR-26a-5p, mmu-miR-301a-3p, mmu-miR-7a-1-3p, mmu-miR-883a-5p, mmu-miR-1190, mmu-miR-499-5p, mmu-miR-873a-5p, mmu-miR-15a-5p, mmu-miR-106a-5p, mmu-miR-106b-5p, mmu-miR-433-3p, mmu-miR-539-3p, mmu-miR-34b-5p, mmu-miR-125a-5p, mmu-miR-99b-5p, mmu-miR-291a-3p, mmu-miR-497a-5p, mmu-miR-3095-5p, mmu-miR-3085-3p,
mmu-miR-130b-3p, mmu-miR-30c-5p, mmu-miR-155-5p, mmu-miR-466a-3p, mmu-miR-20a-5p, mmu-miR-3086-3p, mmu-miR-5101, mmu-miR-466o-3p, mmu-miR-669g, mmu-miR-378a-3p, mmu-miR-195a-5p, mmu-miR-3098-3p, mmu-miR-717, mmu-miR-683, mmu-miR-802-5p, mmu-miR-1907, mmu-miR-466m-5p, mmu-miR-376b-3p, mmu-miR-207, mmu-miR-5127, mmu-miR-9-5p, mmu-miR-5119, mmu-miR-30e-5p, mmu-miR-709, mmu-miR-375-3p,
mmu-miR-292a-5p, mmu-miR-322-5p, mmu-miR-199b-3p, mmu-miR-429-3p, mmu-miR-208a-5p, mmu-miR-3088-3p, mmu-miR-3473a, mmu-miR-297a-5p, mmu-miR-1929-5p, mmu-miR-541-5p, mmu-miR-1898, mmu-miR-466a-5p, mmu-miR-495-3p, mmu-miR-344-3p, mmu-miR-675-3p, mmu-miR-3082-5p, mmu-miR-669f-3p, mmu-miR-127-3p, mmu-miR-96-5p, mmu-miR-669a-3p, mmu-miR-302a-3p, mmu-miR-468-3p, mmu-miR-511-5p, mmu-miR-669c-3p, mmu-miR-467h,
mmu-miR-30d-5p, mmu-miR-677-5p, mmu-miR-546, mmu-miR-124-5p, mmu-miR-451a, mmu-miR-466l-5p, mmu-miR-712-5p, mmu-miR-181a-5p, mmu-miR-1897-5p, mmu-miR-133a-3p, mmu-miR-1981-5p, mmu-miR-1187, mmu-miR-297b-5p, mmu-miR-466e-5p, mmu-miR-29b-1-5p, mmu-miR-344d-3p, mmu-miR-494-3p, mmu-miR-1943-5p, mmu-miR-297b-3p, mmu-miR-34a-3p, mmu-miR-363-5p, mmu-miR-344e-3p, mmu-miR-466d-5p, mmu-let-7c-5p, mmu-miR-20b-5p,
mmu-miR-1927, mmu-miR-139-5p, mmu-miR-141-3p, mmu-miR-302b-3p, mmu-miR-1968-5p, mmu-miR-669a-3-3p, mmu-miR-105, mmu-miR-29b-3p, mmu-miR-3065-5p, mmu-miR-145a-5p, mmu-miR-344f-5p, mmu-miR-10b-5p, mmu-miR-692, mmu-miR-128-3p, mmu-miR-188-5p, mmu-miR-152-3p, mmu-miR-208a-3p, mmu-miR-148a-3p, mmu-miR-1958, mmu-miR-290a-5p, mmu-miR-15b-5p, mmu-miR-384-5p, mmu-miR-200b-3p, mmu-miR-146a-5p, mmu-miR-1264-3p,
mmu-miR-3087-3p, mmu-miR-466i-5p, mmu-miR-511-3p, mmu-miR-16-5p, mmu-miR-883b-3p, mmu-miR-325-3p, mmu-miR-5135, mmu-miR-669m-5p, mmu-miR-329-3p, mmu-miR-182-5p, mmu-miR-3110-5p, mmu-miR-3105-3p, mmu-miR-377-3p, mmu-miR-1894-5p, mmu-miR-410-3p, mmu-miR-136-5p, mmu-miR-467e-5p, mmu-miR-30b-5p, mmu-miR-466b-3p, mmu-miR-335-3p, mmu-miR-876-5p, mmu-miR-205-5p, mmu-miR-324-3p, mmu-miR-466e-3p, mmu-miR-137-3p,
mmu-miR-297c-5p, mmu-miR-335-5p, mmu-miR-17-5p, mmu-miR-26b-5p, mmu-miR-221-3p, mmu-miR-1904, mmu-miR-125b-1-3p, mmu-miR-143-3p, mmu-miR-124-3p, mmu-miR-346-5p, mmu-miR-467b-5p, mmu-miR-30a-5p, mmu-miR-466p-3p, mmu-miR-200c-3p, mmu-miR-185-5p, mmu-miR-3064-5p, mmu-miR-467g, mmu-miR-449a-5p, mmu-miR-694, mmu-miR-350-3p, mmu-miR-882, mmu-miR-883a-3p, mmu-miR-878-5p, mmu-miR-7a-5p, mmu-miR-148b-3p,
mmu-miR-3106-5p, mmu-miR-134-5p, mmu-miR-342-3p, mmu-miR-3471, mmu-miR-503-5p, mmu-miR-337-3p, mmu-miR-370-3p, mmu-miR-466n-3p, mmu-miR-223-3p, mmu-miR-19b-3p, mmu-miR-150-5p, mmu-miR-669o-3p, mmu-miR-98-5p, mmu-miR-509-5p, mmu-miR-679-5p, mmu-miR-149-5p, mmu-miR-34c-5p, mmu-miR-3097-3p, mmu-miR-142a-3p, mmu-miR-187-3p, mmu-miR-672-3p, mmu-miR-126a-3p, mmu-miR-135a-2-3p, mmu-miR-710, mmu-miR-301b-3p,
mmu-miR-342-5p, mmu-miR-208b-3p, mmu-miR-466h-5p, mmu-miR-674-5p, mmu-miR-1192, mmu-miR-881-3p, mmu-miR-3064-3p, mmu-miR-362-3p, mmu-miR-466p-5p, mmu-miR-362-5p, mmu-miR-344f-3p, mmu-miR-1b-5p, mmu-miR-31-5p, mmu-miR-466l-3p, mmu-miR-3084-3p, mmu-miR-1941-3p, mmu-miR-425-5p, mmu-miR-10a-3p, mmu-miR-203-3p, mmu-miR-34a-5p, mmu-miR-758-3p, mmu-miR-340-5p, mmu-miR-10a-5p, mmu-miR-1199-5p, mmu-miR-298-5p,
mmu-miR-101a-3p, mmu-miR-466m-3p, mmu-miR-1912-3p, mmu-miR-93-5p, mmu-miR-19a-3p, mmu-miR-130a-3p, mmu-miR-1a-3p, mmu-miR-742-3p, mmu-miR-466q, mmu-miR-320-3p, mmu-miR-804, mmu-miR-3473c, mmu-miR-344c-3p, mmu-miR-295-3p, mmu-miR-125b-5p, mmu-miR-214-3p, mmu-miR-291b-3p, mmu-miR-3473d, mmu-miR-103-3p, mmu-miR-122-5p, mmu-miR-294-3p, mmu-miR-1195, mmu-miR-129-5p, mmu-let-7b-5p, mmu-miR-466i-3p,
mmu-miR-204-5p, mmu-miR-7b-5p, mmu-miR-146b-5p, mmu-miR-22-3p, mmu-miR-380-3p, mmu-miR-129-1-3p, mmu-miR-3089-5p, mmu-miR-24-3p, mmu-miR-466f-3p, mmu-miR-466g, mmu-miR-3971, mmu-miR-669m-3p, mmu-miR-216a-5p, mmu-miR-302d-3p, mmu-miR-466k, mmu-miR-3470b, mmu-miR-1198-5p, mmu-miR-1971, mmu-miR-27a-5p, mmu-miR-17-3p, mmu-miR-741-3p, mmu-miR-199a-3p, mmu-miR-376c-3p, mmu-miR-125b-2-3p, mmu-miR-669b-5p,
mmu-miR-126a-5p, mmu-miR-210-3p, mmu-miR-466j, mmu-miR-153-3p, mmu-miR-1896, mmu-miR-466c-3p, mmu-miR-5125, mmu-miR-138-5p, mmu-miR-381-3p, mmu-miR-706
